# RIPK4 (receptor interacting serine/threonine kinase 4)

Organism: Homo sapiens
Source: KEA3, HIPPIE library
Content: binding partners from HIPPIE

Interacting proteins (316):
COPA, PTOV1, HSPA6, SLC25A22, SLC25A6, SMC1A, LRRC41, AFG3L2, TP53, MAGED1, SKP1, HNRNPK, PRKDC, HLA-B, FKBP8, SLC27A4, GLA, TBL2, BTAF1, AGK, XPO1, STIP1, CHP1, FLII, NFXL1,
TSC2, FARP2, MADD, IPO4, TFB1M, SARS1, SQSTM1, MICOS13, SAMHD1, FOLH1, CCDC138, AIRIM, GBA1, PTGES3, TTK, PRKCI, TIMM50, CDC37, PHLDB3, ATP5F1A, SENP1, POLR1C, DNAJA4, PRKCB, ESYT2,
PRDX3, AURKB, TUBA1B, SERPINA7, AIFM1, HSPA8, THBS3, STK26, CLN6, FAR1, IKBKG, RPS27, DNAJA2, GPC3, SDF4, RPLP2, CMC1, ZNF281, RNF138, COX20, PRTG, AMBRA1, TUBB2B, SCO1, TIMM17A,
PRKCD, PJA2, FARP1, SMC3, PPP5C, CMC2, RHOT2, SFXN4, GTF3C3, ENPP6, KATNAL2, ALG1, SLC25A1, EMD, SCFD1, CSNK1A1, SLC25A3, MRPL23, AKAP12, CIAO2B, IQGAP3, DVL2, DHRS7B, FAF2, PNKD,
DNAJB14, HAVCR2, MLF2, RPS27L, TECR, RCC1, MT-CO2, GTPBP6, VPS4A, STK3, YWHAZ, BBS7, ARL6IP1, BIRC2, PIK3R1, COXFA4, ARMC5, HIF1AN, AK2, ECT2, CLPB, RUVBL2, MTHFD1L, MTR, ATAD3B,
EXOC2, LRP6, DDX52, MAP7D3, WDR6, RIBC2, CPT1A, PIK3R4, GCN1, CAD, CSNK1E, PPP6R1, UBE2D1, TRAFD1, AVIL, HADHB, UBL4A, SDC2, NDUFA8, BAG6, MTHFD1, HSPB1, NDUFB10, KSR1, SCO2,
IRS4, BIRC3, PISD, MAPKAP1, PPP2R1A, DDX54, RBX1, CDIPT, POLE, YME1L1, WDR48, PRKCH, SUGT1, PPP6C, P4HA1, ACLY, KLC1, ABCE1, NAA16, ERAL1, ABCD3, CCDC47, SEPTIN1, RIPK4, COPB1,
DNAJB11, LRBA, FARSA, H1-1, DNAJB1, NCAPD3, TRAP1, YWHAH, MRPL48, GBF1, TUBB4B, GPC4, OSBPL8, GLG1, SDC4, PAF1, HADHA, HSPA4, TARS1, ERBIN, TUBGCP6, NDUFA9, UCHL5, RTEL1, STUB1,
NF2, TYK2, ECI2, RPAP3, FBXW11, TUBB6, UBE3C, SLC25A5, COQ8A, CDC42EP1, RICTOR, HIGD2A, FECH, TUBB4A, YWHAQ, SMTN, TRIM4, PFAS, HSPD1, PURB, SLC35E1, ILK, CAND1, DPM1, SEC16A,
AFG2B, PRR14L, CSNK1D, EDEM3, SMG7, NOB1, RPLP1, NDUFB4, AKAP8L, HUWE1, SMG5, BTRC, FKBP5, IQSEC1, HSP90AA1, HIGD1A, JPH1, BAG5, JAGN1, NAP1L1, CDKAL1, CEP78, MARCHF7, TRAF7, TCF25,
CNP, NDUFAF4, PIK3R3, POLR3B, PELO, TMEM201, TMPO, ZNF507, LEMD3, HSP90AB1, UQCRC2, SEC61B, RHOA, CD79B, MIA3, LRRC59, RB1CC1, CDC7, PSMC2, PCAT1, HELLS, XPOT, DNAJA1, RAF1, CDK5RAP1,
CCT2, POLR2B, NTPCR, TOMM70, XIAP, DNAJB6, SRPRA, ODC1, AGT, ZNF469, KANK2, BAG2, RFC5, IRAK1, MDN1, GTF2I, ARMCX5, VWA5A, DNAJB12, SFXN2, AGPS, CCT3, TUBB3, TNFAIP3, SSR4,
ATAD3A, MTPAP, HAX1, ATP5F1C, PSMB2, HSPA4L, CUL1, CCT8, SDF2L1, ARAF, YWHAB, TUBB2A, UBA1, DNAJC7, FSD1L, GPRASP2
